LHX1 (Homo sapiens): relations recorded in curated interaction databases

LHX1 interacts with AIFM1 (IntAct/BioGRID) [PMID 35140242]; ARID1A (IntAct/BioGRID) [PMID 35140242]; ARID1B (IntAct/BioGRID) [PMID 35140242]; ARID2 (IntAct/BioGRID) [PMID 35140242]; ARID3A (IntAct/BioGRID) [PMID 35140242]; BCL7A (IntAct/BioGRID) [PMID 35140242]; BCL7B (IntAct/BioGRID) [PMID 35140242]; BCL7C (IntAct/BioGRID) [PMID 35140242]; BCL9 (IntAct/BioGRID) [PMID 35140242]; BLM (IntAct/BioGRID) [PMID 35140242]; BMS1 (IntAct/BioGRID) [PMID 35140242]; BRD7 (IntAct/BioGRID) [PMID 35140242]; C2CD6 (IntAct/BioGRID) [PMID 32296183]; C7orf50 (IntAct/BioGRID) [PMID 35140242]; CHD7 (IntAct/BioGRID) [PMID 35140242]; CTCF (IntAct/BioGRID) [PMID 35140242]; DDX24 (IntAct/BioGRID) [PMID 35140242]; DDX27 (IntAct/BioGRID) [PMID 35140242]; DDX31 (IntAct/BioGRID) [PMID 35140242]; DDX39A (BioGRID) [PMID 32393512]; DDX56 (IntAct/BioGRID) [PMID 35140242]; DGKK (IntAct/BioGRID) [PMID 35140242]; DHX30 (IntAct/BioGRID) [PMID 35140242]; DPF1 (IntAct/BioGRID) [PMID 35140242]; EHMT1 (IntAct/BioGRID) [PMID 35140242].
LHX1 interacts with EHMT2 (IntAct/BioGRID) [PMID 35140242]; FOXA2 (BioGRID) [PMID 12642491]; FOXP4 (IntAct/BioGRID) [PMID 35140242]; GTPBP4 (IntAct/BioGRID) [PMID 35140242]; HIVEP1 (IntAct/BioGRID) [PMID 35140242]; ISL1 (HPRD) [PMID 9452425]; ISL2 (IntAct/BioGRID) [PMID 35140242]; KANK2 (IntAct/BioGRID) [PMID 32296183]; KAT2B (IntAct/BioGRID) [PMID 35140242]; KDM2B (IntAct/BioGRID) [PMID 35140242]; KDM6A (IntAct/BioGRID) [PMID 35140242]; KMT2C (IntAct/BioGRID) [PMID 35140242]; KMT2D (IntAct/BioGRID) [PMID 35140242]; L3MBTL2 (IntAct/BioGRID) [PMID 35140242]; LAS1L (IntAct/BioGRID) [PMID 35140242]; LDB1 (IntAct/BioGRID) [PMID 32296183, 35140242]; LHX3 (BioGRID) [PMID 9452425]; MEF2D (IntAct/BioGRID) [PMID 35140242]; MGA (IntAct/BioGRID) [PMID 35140242]; MRPL11 (IntAct/BioGRID) [PMID 35140242]; MRPS15 (IntAct/BioGRID) [PMID 35140242]; NCOR2 (IntAct/BioGRID) [PMID 35140242]; NEPRO (IntAct/BioGRID) [PMID 35140242]; NFIB (IntAct/BioGRID) [PMID 35140242]; NIFK (IntAct/BioGRID) [PMID 35140242].
LHX1 interacts with NOP16 (IntAct/BioGRID) [PMID 35140242]; NOP56 (IntAct/BioGRID) [PMID 35140242]; OTX2 (BioGRID) [PMID 10623575]; PABPC1 (IntAct/BioGRID) [PMID 30021884]; PBRM1 (IntAct/BioGRID) [PMID 35140242]; PDCD11 (IntAct/BioGRID) [PMID 35140242]; PHF10 (IntAct/BioGRID) [PMID 35140242]; POGZ (IntAct/BioGRID) [PMID 35140242]; POLDIP2 (IntAct/BioGRID) [PMID 35140242]; PWP1 (IntAct/BioGRID) [PMID 35140242]; PYGO2 (IntAct/BioGRID) [PMID 35140242]; RAD21 (IntAct/BioGRID) [PMID 35140242]; RBM28 (IntAct/BioGRID) [PMID 35140242]; REXO4 (IntAct/BioGRID) [PMID 35140242]; RLIM (HPRD) [PMID 11882901]; RPL26L1 (BioGRID) [PMID 35140242]; SATB1 (IntAct/BioGRID) [PMID 35140242]; SATB2 (IntAct/BioGRID) [PMID 35140242]; SCNM1 (IntAct/BioGRID) [PMID 32296183]; SDAD1 (IntAct/BioGRID) [PMID 35140242]; SMARCA2 (IntAct/BioGRID) [PMID 35140242]; SMARCD1 (IntAct/BioGRID) [PMID 35140242]; SMARCD2 (IntAct/BioGRID) [PMID 35140242]; SMARCD3 (IntAct/BioGRID) [PMID 35140242]; SMC1A (IntAct/BioGRID) [PMID 35140242].
LHX1 interacts with SMC3 (IntAct/BioGRID) [PMID 35140242]; SSBP2 (IntAct/BioGRID) [PMID 35140242]; SSBP3 (IntAct/BioGRID) [PMID 26186194, 28514442, 33961781, 35140242]; SSBP4 (IntAct/BioGRID) [PMID 26186194, 28514442, 33961781, 35140242]; STAU1 (IntAct/BioGRID) [PMID 35140242]; SUPT20H (IntAct/BioGRID) [PMID 35140242]; TCF7L2 (IntAct/BioGRID) [PMID 35140242]; TEX10 (IntAct/BioGRID) [PMID 35140242]; TLE1 (IntAct/BioGRID) [PMID 35140242]; TMED10 (IntAct/BioGRID) [PMID 35140242]; TMED5 (IntAct/BioGRID) [PMID 35140242]; TMED9 (IntAct/BioGRID) [PMID 35140242]; TRIM24 (IntAct/BioGRID) [PMID 35140242]; TRPS1 (IntAct/BioGRID) [PMID 35140242]; VPS72 (IntAct/BioGRID) [PMID 35140242]; WIZ (IntAct/BioGRID) [PMID 35140242]; ZBTB10 (IntAct/BioGRID) [PMID 35140242]; ZFHX4 (IntAct/BioGRID) [PMID 35140242]; ZKSCAN4 (IntAct/BioGRID) [PMID 35140242]; ZNF146 (IntAct/BioGRID) [PMID 35140242]; ZNF512 (IntAct/BioGRID) [PMID 35140242]; ZNF512B (IntAct/BioGRID) [PMID 35140242]; ZNF644 (IntAct/BioGRID) [PMID 35140242]; ZNF724 (IntAct/BioGRID) [PMID 35140242]; ZSCAN21 (IntAct/BioGRID) [PMID 35140242].